PMC4149353-pone.0102909.s006.xlsx-Cortex PD UP-Unnamed 1
Homo sapiens, Enrichr library Rummagene signatures

Study: PMC4149353
Set type: gene sets mined from supplementary tables of open-access papers
Resource: https://rummagene.com/

Labelled up (180):
RGS18, CXCL5, GNAO1, EIF2AK2, MYH7, PDE1B, CACNA1H, ELK1, CHRM3, BMP4, ACTN1, GABRB1, GRK3, NPPA, TRPC4, GABRA3, OXTR, KCNA5, FKBP1C, HTR2C, CISH, HYAL2, INS, KALRN, IL12RB2,
SERPINA3, RGS14, PRKCE, PDGFRA, SOD2, MAP1B, PKIB, NOG, OPRK1, MAP4, TRIO, PPP3R1, WNT2B, HTR2A, BUB1B-PAK6, SLA, HYAL3, NEUROD1, MAP2, IL27RA, PRKG2, CHRM1, LCN2, FGF2, TRH,
DLG4, GABRE, HRH3, NR4A2, VAV3, ARHGDIG, CAMTA2, PAK1, PTPRR, FOSL1, KLHL1, CHRM5, CCL2, SYN1, RUNDC3A, HRH2, MYH6, PTK2B, CLTB, CCL4L1, TUBA8, DIAPH1, NR2F2, MAPK13, HGFAC,
CAMK2D, ENC1, MAPK7, GABRA5, ARHGAP26, IL6ST, ARHGAP32, PAK6, KCNMA1, CYFIP2, BAIAP2, FGF17, SERPINA1, RAPGEF4, PTGES, OXT, SERPINA5, CDK5R2, NCKAP1, MEF2C, PDGFB, SLC18A2, TH, PAK3, APC,
RIMS2, TNFRSF11B, GUCY1B1, LPL, HCK, SYP, SRC, CCL4, CDC42EP3, ITGA8, PLA2G2E, GRIN2B, WNT10B, EFNB3, EPHB6, ACTG2, PRKCB, SPINK5, DBH, CAMKK2, GABRB3, PPP3CB, DLG2, HGF, GABRQ,
CAMK1, CAMK2B, SLIT2, ADCYAP1, CDK5R1, CCL4L2, DNM1, GNG4, PLA2G5, IL6, GSK3B, FCER1G, KCNJ6, MYH11, VRK3, FBXW7, PDYN, GDF3, L1CAM, MRAS, LYVE1, THBS1, SLIT3, DAAM1, CXCL6,
RASA2, PIP5K1C, ECT2, ADORA2A, ARHGEF3, RYR2, ADCY2, CACNA1C, PIK3R2, PARD6B, CAMK2A, GLI2, F12, ANGPT2, EPHA5, SHC3, PROM1, PRKCG, ADCY9, PPP2R5E, NEFL, CHGA, LRP8, TLR2, GRM1,
GABRA6, MAP2K1, FKBP1A, LINGO1, WNT3
